# Narcolepsy

Organism: Homo sapiens
Source: Harmonizome dataset DISEASES Curated Gene-Disease Association Evidence Scores 2025
Set type: disease
Association: gene-disease associations by integrating evidence from manual literature curation
Measurement: association by literature curation

A sleep disorder that involves an excessive urge to sleep at inappropriate times, such as while at work. (Human Disease Ontology, DOID_8986)

Genes (8):
- HLA-DQB1 (major histocompatibility complex, class II, DQ beta 1)
- HLA-DQA1 (major histocompatibility complex, class II, DQ alpha 1)
- CHKB (choline kinase beta)
- P2RY11 (purinergic receptor P2Y11)
- TNF (tumor necrosis factor)
- HLA-DRB1 (major histocompatibility complex, class II, DR beta 1)
- CPT1B (carnitine palmitoyltransferase 1B)
- TNFRSF1B (TNF receptor superfamily member 1B)
